Organism: Mus musculus
Source: miEAA, GO Annotations indirect mature

microRNAs (11):
- mmu-miR-3470b
- mmu-miR-3473b
- mmu-miR-135b-5p
- mmu-miR-378a-3p
- mmu-miR-340-5p
- mmu-miR-135a-5p
- mmu-miR-19b-3p
- mmu-miR-17-5p
- mmu-miR-3087-3p
- mmu-miR-149-5p
- mmu-miR-181a-5p

microRNA set: response to immobilization stress (GO:0035902)
